Disease: mucopolysaccharidosis Ih
Species: Homo sapiens
Database: Alliance of Genome Resources disease annotations
Description: A mucopolysaccharidosis I characterized by a severe phenotype that includes dysostosis multiplex, cognitive impairment, heart disease, respiratory problems, corneal clouding, hepatosplenomegaly, coarse facies and reduced life expectancy that has material basis in homozygous or compound heterozygous mutation in the IDUA gene on chromosome 4p16.3.
Identifier: DOID:0111390
Synonyms: dysostosis multiplex; dysostosis multiplex syndrome; Gargoylism; Gargoylisms; Hurler's Disease; Hurler's Syndrome
Parent terms: is a autosomal recessive disease; is a mucopolysaccharidosis I
Evidence codes: IAGP association of genotype and phenotype

Associated genes (1):
- IDUA (alpha-L-iduronidase): implicated, IAGP
